# rab23

Organism: Homo sapiens
Source: Harmonizome dataset GeneRIF Biological Term Annotations
Set type: biological term
Association: gene-biological term associations from literature-supported statements describing functions of genes
Measurement: association by literature curation

RAB23, member RAS oncogene family. This gene encodes a small GTPase of the Ras superfamily. Rab proteins are involved in the regulation of diverse cellular functions associated with intracellular membrane trafficking, including autophagy and immune response to bacterial infection. The encoded protein may play a role in central nervous system development by antagonizing sonic hedgehog signaling. Disruption of this gene has been implicated in Carpenter syndrome as well as cancer. Alternative splicing results in multiple transcript variants. [provided by RefSeq, Jul 2013] (NCBI Entrez Gene Database, 51715)

Genes (4):
- RAB9A (RAB9A, member RAS oncogene family)
- GLI1 (GLI family zinc finger 1)
- SUFU (SUFU negative regulator of hedgehog signaling)
- RAB23 (RAB23, member RAS oncogene family)
